GO term: cellular response to cisplatin
Species: Mus musculus
Database: Gene Ontology annotations
Description: Any process that results in a change in state or activity of a cell (in terms of movement, secretion, enzyme production, gene expression, etc.) as a result of a cisplatin stimulus.
Identifier: GO:0072719
Parent terms: is a cellular response to chemical stimulus; is a response to cisplatin
Aspect: biological process
Evidence codes: IEA electronic annotation; IMP mutant phenotype; ISO sequence orthology; ISS sequence or structural similarity

Genes annotated directly (5):
- Hmox1 (heme oxygenase 1): acts upstream of or within, IMP (occurs in epithelial cell of proximal tubule) PMID:20705711
- Timeless (timeless circadian clock 1): involved in, ISS; IEA; ISO
- Rad51 (RAD51 recombinase): involved in, IEA
- Slc31a1 (solute carrier family 31, member 1): involved in, ISO
- Ddx11 (DEAD/H box helicase 11): involved in, ISS
